scn10a
Homo sapiens, Harmonizome dataset GeneRIF Biological Term Annotations

sodium channel, voltage gated, type X alpha subunit. The protein encoded by this gene is a tetrodotoxin-resistant voltage-gated sodium channel alpha subunit. The properties of the channel formed by the encoded transmembrane protein can be altered by interaction with different beta subunits. This protein may be involved in the onset of pain associated with peripheral neuropathy. Alternative splicing results in multiple transcript variants. [provided by RefSeq, Jun 2014] (NCBI Entrez Gene Database, 6336)

Set type: biological term
Association: gene-biological term associations from literature-supported statements describing functions of genes
Measurement: association by literature curation

Genes (4):
MIR325, SCN10A, SCN5A, TRPV1
